Organism: Candidozyma auris
Source: Gene Ontology annotations
Aspect: molecular function
Evidence codes: IEA electronic annotation

Genes annotated directly (1):
- B9J08_000898: enables, IEA

GO term: tRNA-specific adenosine deaminase activity
Catalysis of the reaction: adenosine + H2O = inosine + NH4+, in a tRNA molecule.
Identifier: GO:0008251
Synonyms: tRNA-adenosine deaminase activity
Parent terms: is a adenosine deaminase activity; is a catalytic activity, acting on a tRNA
